# hyaluronoglucuronidase activity

Organism: Canis lupus familiaris
Source: Gene Ontology annotations
Aspect: molecular function
Evidence codes: IEA electronic annotation

Catalysis of the random hydrolysis of 1,3-linkages between beta-D-glucuronate and N-acetyl-D-glucosamine residues in hyaluronate.

Genes annotated directly (1):
- HYAL1 (hyaluronidase 1): enables, IEA

Identifier: GO:0033906
Parent terms: is a glucuronidase activity
